Gene list: cirrhosis, alcoholic
Species: Homo sapiens
Database: Harmonizome dataset GAD Gene-Disease Associations
Description: disease cluster belonging to disease group other (Genetic Association Database)
Set type: disease
Association: gene-disease associations curated from genetic association studies
Measurement: genetic association by data aggregation from genome-wide association and other genetic association studies

Genes (14):
ABO, ACP1, ADH1C, ALDH2, CYP1A1, CYP2E1, ESD, GC, GLO1, HP, RHCE, RHD, SERPINA1, TF
